# hereditary lymphedema

Organism: Mus musculus
Source: Rat Genome Database disease ontology annotations
Evidence codes: IAGP association of genotype and phenotype; ISO sequence orthology

A lymphedema commonly located in legs, caused_by congenital abnormalities in the lymphatic system.

Genes annotated directly (3):
- Vegfc (vascular endothelial growth factor C): IAGP from MouseDO
- Celsr1 (cadherin, EGF LAG seven-pass G-type receptor 1): ISO from ClinVar PMID:25741868
- Flt4 (FMS-like tyrosine kinase 4): IAGP from MouseDO; ISO from ClinVar PMID:10835628

Further genes annotated to more specific terms (17):
Angpt2, Calcrl, Col5a1, Crebbp, Ephb4, Erg, Ghsr, Gja1, Gjc2, Mdfic, Nf1, Piezo1, Senp7, Sos1, Tbx19, Thsd1, Tie1

Identifier: DOID:0050580
Synonyms: congenital familial lymphedema; congenital hereditary lymphedema; congenital hereditary lymphedemas; hereditary lymphedemas; PCL; primary congenital lymphedema
Parent terms: is a lymphedema; is a genetic disease
Child terms with annotated genes: hereditary lymphedema IC (1); hereditary lymphedema ID (1); hereditary lymphedema IA (9); hereditary lymphedema I (2); central conducting lymphatic anomaly (2); Lymphatic Malformation 10 (1); lymphatic malformation 6 (2); Lymphatic Malformation 12 (1); Lymphatic Malformation 11 (1); Lymphatic Malformation 14 (1); Lymphatic Malformation 8 (1); Lymphatic Malformation 13 (1); Lymphatic Malformation 9 (1)
